Organism: Macaca mulatta
Source: Gene Ontology annotations
Aspect: cellular component
Evidence codes: IEA electronic annotation

Genes annotated directly (3):
- B2M (beta-2-microglobulin): part of, IEA
- MAMU-E: part of, IEA
- MAMU-F: part of, IEA

GO term: MHC class Ib protein complex
A transmembrane protein complex composed of a MHC class Ib alpha chain and, in most cases, an invariant beta2-microglobin chain, and with or without a bound peptide or lipid antigen. Class Ib here refers to non-classical class I molecules, such as those of the CD1 or HLA-E gene families.
Identifier: GO:0032398
Parent terms: is a MHC protein complex
